IKZF4 (IKAROS family zinc finger 4)
Homo sapiens, ChEA3 tissue library, ovary

Content: genes co-expressed with the factor in samples of this tissue

Co-expressed genes (300):
AC012513.4, FAM86LP, CTA-331F8.1, FUNDC2P2, SUMO2P4, RP1-313L4.4, CHCHD3P1, AC009302.2, RP11-52B19.1, OLA1P1, RP11-57C19.6, NDUFB4P12, RPS3AP15, RP11-73B8.2, MEX3B, RPS17P5, OR6K1P, RP11-432M8.12, TPM3P1, LGALS12, BRD7P5, RP11-20O24.4, RP11-421N8.1, RP11-204K16.1, IGKV2D-24,
AC015849.14, CTD-2022H16.3, RPL29P22, MTATP6P2, OR7M1P, RPS4XP9, RP11-297K7.1, RP11-216N21.2, RP11-483K5.2, RP11-302B13.1, CELF6, TIMM8AP1, CTC-512J14.5, RP11-321E2.6, RP11-449H3.3, MTX1LP, NPM1P31, GARIN6, RPSAP61, RP11-350E12.5, KRT8P19, EIF4BP5, MCM3AP, CH507-42P11.1, RP3-445O10.1,
TTC24, NACAP8, MAN2A2, RP11-7D5.2, AC005740.3, LINC02694, AC017081.2, RPS24P13, NDUFB4P3, NLRX1, CCNJP2, RPS26P6, RPL32P31, HNRNPA1P23, FTH1P21, APOBEC3H, TERF2, TNFSF13B, PTGES3P2, OR2L8, AKR1C7P, PARP4P2, PCDHA14, RP13-15M17.1, OMP,
RP11-113C12.4, TBC1D3H, AC079834.1, AC005041.11, RPS3AP25, CH17-124M20.1, RP11-299L17.1, GOLGA2P5, RPS26P8, TOP1MT, CCER2, NPM1P9, CDC42EP3P1, KRT8P35, TPMTP1, EEF1B2P3, ABC13-48559800H2.1, NPM1P12, AC005740.4, RNF111, NPM1P51, ODF2, RP11-33B1.1, HAND1, SLC39A7,
GPR25, AC108479.2, RP13-726E6.2, VIPAS39, CH17-184J24.1, MTHFD1P1, RPL17P50, CTD-2666L21.2, WDR97, RASA4CP, AC107983.4, RP11-757F18.3, SLC12A9, NDUFB4P2, FBXL22, AL021546.6, NPM1P21, FTH1P7, C20orf202, CFAP20DC, ABRAXAS2, KCNK12, EIF1AXP1, DCTN2, RP11-804M7.1,
RP11-514O12.4, SULT4A1, CD101, FAM86FP, RPH3AL, CASR, AC138645.2, RP11-832N8.1, RP5-867C24.1, CALM2P2, MTMR9LP, GOLGA5P1, BMPR1AP2, DDX11L2, ROM1, HSPA8P1, RP11-849H4.2, HSPA12B, CLCNKA, RP11-170M17.2, GGCX, NELFE, ZNF593, SP4, HSPA8P16,
TBC1D3, SYP, AP5S1, IMMP1L, CDC37L1, RP11-624L12.1, SFXN5, LLFOS-48D6.2, OR2A9P, RCN1P2, FBXL21P, CCDC102A, GDPD2, ADORA3, AC090498.1, HMGB3P1, PGAM1P5, MTRNR2L7, GTF3C5, RP11-83J16.1, POLR2D, TSSK6, RPS3P6, LILRA6, TAS2R3,
RPGRIP1, RPL3P9, UNC93B3, RPS12P26, CCDC32, MBTPS2, TBC1D3C, KIF7, ZNF778, PTPRR, AQP11, SPTLC1P1, GAPDHP61, FMR1, ADGRE5, FOXL2NB, OR2A20P, ALDH1B1, UQCRHL, HLCS, EP400P1, RP11-193H5.2, CTC-273B12.7, SHLD2P2, SIRPA,
CDK11A, LINGO4, GALNS, RAC1P2, LY75-CD302, HMGB3P8, DDX39A, TECPR1, RPL4P5, IPO7P1, UTP14C, BIN2, SYNM, CTD-2331H12.8, CTC-429P9.4, CREB3L2, EEF1A1P2, AGAP9, CTC-281F24.5, ENPP7P10, MYT1L, RP11-445P17.6, EEF1A1P1, KCTD2, GABRR2,
XXYLT1, AGAP6, PRORP, RP11-644F5.10, PLEKHG4B, CAMK2B, ZNF175, NOS2P3, TMEM8B, ZNF396, NUS1P1, RBM34, RIC8A, C3orf22, IGSF22, ZDHHC18, CTA-351J1.1, CYB5D1, POLR1B, TMEM42, APOBEC3F, HLA-T, DBT, TLCD2, SLC30A2,
CHMP3, TMC1, LSP1, TMEM151B, DIS3L, VXN, ODAD3, RP11-212P7.1, AAK1, SKOR2, CD99P1, GPX1P1, ANKRD42, PPIB, RP11-51O6.1, RP11-415I12.2, ANKRD39, RPS3AP47, CATSPERD, NSUN6, ZNF653, PROS2P, RP11-723O4.6, BLOC1S1, CPNE7,
RP11-267J23.4, OR7E14P, EFHD2, OR2K2, PNLDC1, GOLGA8G, DZIP1L, IDH3B, HSPA8P5, PCDHGB1, THUMPD3P1, B9D2, ZNF200, CA1, HNRNPA3P6, APBB2, RP1-317E23.6, PKMP1, NGLY1, PCDHGA3, MROH2A, PRKCZ, NCAPD3, RP11-632C17__A.1, ANGPT2
